Curated Gene Ontology annotations of one organism
Evidence codes: ISS sequence or structural similarity

dUTP diphosphatase activity (molecular function, GO:0004170)
- pro (Gag-Pro polyprotein): enables, ISS
- pol (Gag-Pro-Pol polyprotein): enables, ISS

Organism: Squirrel monkey retrovirus
